HIVEP2 (HIVEP zinc finger 2)
Homo sapiens, ChEA3 tissue library, all tissues

Content: genes co-expressed with the factor in samples of this tissue

Co-expressed genes (300):
NFKB1, TRAF1, SPOCK2, ETS1, CYTH1, TRAPPC10, TNIP1, SMCR8, ZC3H12A, NFKB2, SOD2, KDM6B, CYLD, SIK3, RNF19B, PPP3R1, MYCBP2, DENND5A, RNF213, KDM7A, GPR132, MLLT6, SLFN5, NLRC5, N4BP1,
IL10RA, GBP2, ITPKB, KIAA0040, SUN2, KLF13, RAPGEF1, TNFAIP2, USP12, MARF1, PCNX1, ARAP2, PFKFB3, RASSF5, EHD1, IDS, GAS7, SSH2, VPS13D, RALGDS, SIRPA, HERC1, CAMK4, OGFRL1, LCP2,
IQSEC1, PPP1R16B, DOCK10, AKAP13, GVINP1, PIK3R5, PLEKHM2, WNK1, ICAM1, ZNFX1, SPTAN1, TRANK1, ATM, IKZF1, CARD11, IRAK2, ARHGEF2, IL4R, KIAA0513, PPTC7, RELB, PARP14, AMPD3, MACF1, SLC12A6,
KLF9, BLTP1, ZBTB4, TRIP12, SBNO2, ZHX2, CD274, NR3C1, CFLAR, CAMTA2, AC013264.1, CACNA1I, ARHGEF11, KDM2A, HECA, SMG1, MYO9B, PI4KA, PRDM2, RASA3, HELZ2, TICAM1, PIM3, CDKN1B, IGF2R,
ATP2B2, PTPRC, TNFRSF1B, ABR, TAB2, SNX9, HIVEP1, STK4, CAMKK2, WIPF1, INPP4A, PPP1R9B, TNF, PRKCB, MEF2D, SOCS3, FAM107B, SBF1, MBNL1, PTGS2, CBX7, BCL2, ADORA2A, SLAMF7, AGAP2,
AHNAK, MADD, RNF169, PACS1, APOL6, CD6, GRAMD1A, MYO5A, CREBBP, ATP8A1, PRKCH, MAPKAPK2, PTK2B, ATXN7L3, ISY1-RAB43, TNFAIP8, HTT, ITK, FOSL2, CD5, OPTN, ARPP21, SLC9A8, DOCK8, MPRIP,
SORL1, UTRN, IPCEF1, TRIM25, UBR4, HECTD4, SPTBN1, SAMD9, CHD3, PTPRJ, TCF20, PPARD, TCP11L2, IRF1, NLRP1, JAK1, BTN3A3, BCL3, MX2, SUSD6, LNPEP, SYNE1, ZNF710, PCDHGC5, CCRL2,
IL1RN, CHMP4B, CARMIL2, DDX17, PNRC1, JADE2, DNAH1, SMCHD1, LITAF, RIPK1, STK40, NIN, TRAF3, DLG4, TCF7, DHX58, ARHGAP30, KCNJ9, TATDN2, KHNYN, PRKCE, EHBP1L1, TMEM63A, NIBAN1, FMNL1,
TEP1, BACH1, AKNA, LRRC8C, DUSP5, ARHGAP26, RASGRF1, GADD45B, FBRS, TAP1, IL7R, MYH9, PELI1, MAML2, PPP1R18, MINK1, AQP9, CAMK2A, SRRM2, TGOLN2, DOCK2, LIMK2, CTB-133G6.1, PDE4DIP, MECP2,
MAP3K5, NIPAL4, AFF4, REL, ARHGAP31, BTG2, PPP2R2C, TPPP, TAGAP, KCNA2, STAT6, IL6, PTPN1, ATXN1, TLE5, MAPK8IP3, NOD2, TLN1, DDX60L, HIPK3, RALGAPB, ERBIN, ZBTB18, EEIG1, NFAT5,
WDFY3, ZFYVE28, SKI, GRIN1, DGKZ, BICRAL, STX11, MED13L, LILRB2, ACSL1, KAT6A, ACOD1, SLC6A17, TMEM127, ZNF592, FAM168A, NCS1, VPS13C, ARHGEF1, NR1D1, MTURN, FMNL3, MAP1A, CCDC88C, AK5,
GPR174, TSPYL2, ITSN2, ATXN7, RIPOR2, CCR5, DUSP2, USP24, PCGF5, TNFAIP3, NFKBIZ, PPP3CC, SPSB1, ELF4, TBC1D2B, SLAMF1, LMTK2, CSRNP1, ELL, IL27, SV2B, B4GALT5, RBL2, ZSWIM8, TP53INP2
